Organism: Homo sapiens
Source: miEAA, NPInter mature

microRNAs (125):
- hsa-miR-1248
- hsa-miR-3150a-3p
- hsa-miR-545-3p
- hsa-miR-520e-3p
- hsa-miR-519c-3p
- hsa-miR-3154
- hsa-miR-3074-3p
- hsa-miR-3120-3p
- hsa-miR-519b-3p
- hsa-miR-196a-3p
- hsa-miR-373-3p
- hsa-miR-26a-1-3p
- hsa-miR-548c-3p
- hsa-miR-511-5p
- hsa-miR-7-2-3p
- hsa-miR-146b-3p
- hsa-miR-3140-3p
- hsa-miR-4282
- hsa-miR-522-3p
- hsa-miR-526a-5p
- hsa-miR-551b-3p
- hsa-miR-3202
- hsa-miR-34b-3p
- hsa-miR-670-3p
- hsa-miR-548b-3p
- hsa-miR-146a-3p
- hsa-miR-18b-3p
- hsa-miR-93-3p
- hsa-miR-519a-3p
- hsa-miR-302a-3p
- hsa-miR-769-3p
- hsa-miR-616-3p
- hsa-miR-548p
- hsa-miR-518d-3p
- hsa-miR-589-3p
- hsa-miR-152-3p
- hsa-miR-765
- hsa-miR-579-3p
- hsa-miR-892a
- hsa-miR-548l
- hsa-miR-513b-5p
- hsa-miR-130b-3p
- hsa-miR-3133
- hsa-miR-590-3p
- hsa-miR-181c-3p
- hsa-miR-548n
- hsa-miR-548d-3p
- hsa-miR-499a-3p
- hsa-miR-1252-5p
- hsa-miR-142-3p
- hsa-miR-302d-3p
- hsa-miR-576-3p
- hsa-miR-187-3p
- hsa-miR-449c-3p
- hsa-miR-3200-3p
- hsa-miR-2909
- hsa-miR-1296-5p
- hsa-miR-520c-3p
- hsa-miR-150-3p
- hsa-miR-4279
- hsa-miR-4292
- hsa-miR-526b-3p
- hsa-miR-4261
- hsa-miR-16-1-3p
- hsa-miR-624-3p
- hsa-miR-651-5p
- hsa-miR-629-3p
- hsa-miR-4267
- hsa-miR-518e-3p
- hsa-miR-922
- hsa-miR-642a-5p
- hsa-miR-4284
- hsa-miR-523-3p
- hsa-miR-338-3p
- hsa-miR-377-3p
- hsa-miR-18a-3p
- hsa-miR-374b-3p
- hsa-miR-32-3p
- hsa-miR-148a-3p
- hsa-miR-518f-3p
- hsa-miR-505-3p
- hsa-miR-139-3p
- hsa-miR-539-5p
- hsa-miR-412-3p
- hsa-miR-302b-3p
- hsa-miR-148b-3p
- hsa-miR-192-3p
- hsa-miR-4270
- hsa-miR-340-3p
- hsa-miR-1291
- hsa-miR-330-3p
- hsa-miR-4259
- hsa-miR-1251-5p
- hsa-miR-320c
- hsa-miR-1238-3p
- hsa-miR-3166
- hsa-miR-3179
- hsa-miR-2115-3p
- hsa-miR-219a-1-3p
- hsa-miR-1972
- hsa-miR-22-3p
- hsa-miR-27a-3p
- hsa-miR-513a-3p
- hsa-miR-205-3p
- hsa-miR-196b-3p
- hsa-miR-1976
- hsa-miR-125a-3p
- hsa-miR-3180-3p
- hsa-miR-99a-3p
- hsa-miR-626
- hsa-miR-106a-3p
- hsa-miR-144-3p
- hsa-miR-34c-3p
- hsa-miR-186-3p
- hsa-miR-570-3p
- hsa-miR-3148
- hsa-miR-128-3p
- hsa-miR-1179
- hsa-miR-141-3p
- hsa-miR-26a-2-3p
- hsa-miR-3127-5p
- hsa-miR-585-3p
- hsa-miR-877-3p
- hsa-miR-27b-3p
- hsa-miR-298

microRNA set: TSPYL1
